# TMF1 (TATA element modulatory factor 1)

Organism: Homo sapiens
Source: ChEA3 tissue library, cervix
Content: genes co-expressed with the factor in samples of this tissue

Co-expressed genes (300):
AKTIP, ZRANB1, ROCK1, TRPV2, DAAM2, RNASE4, ZNF322, CAPN5, CWC15, SASH3, SUGT1, FOXN3, TMEM132B, ARMH4, MEF2C, ASRGL1, SEC22B, PABPC5, SPOPL, ZC3H6, SCN9A, SRP54-AS1, IFT38, ADIPOQ, ATOSA,
RAI2, RP11-815J4.6, KALRN, GDF7, ZCCHC18, KIZ, BAALC, GASK1B, C7, RP11-248C1.3, ADH1B, MTURN, RP11-903H12.5, SSPN, IQSEC3, DNAAF4, TET1, CDC14A, KCNJ8, CCDC181, LDB2, CLVS2, PRKG1, NEFL, FRG1HP,
TRIL, C3orf86P, CAPN3, TMEM26, THSD7A, IDS, SMIM26, ASXL3, BBOF1, ABCB4, CTTNBP2NL, CAMK2A, ZCCHC12, CLSTN2, NXF4, GOLM2, ZNF32, SLC1A7, TRGV3, AC108938.5, SYT9, GRM5, RP11-89K11.1, PDXDC2P, PLXNA4,
PODN, TPTE2P6, SPON1, DDIT4L, IGSF22, RHEX, GOLGA8VP, PRICKLE2, LMOD1, FAM228A, TPTE2P5, NCAM1, STARD5, ARSL, WASHC2FP, TRGV4, FXYD6, FAM90A26, ACYP2, UBE2Q2P1, RP11-434D12.1, ANKRD18CP, RP11-611O2.3, TEX26, PRPF18,
AMD1P1, SLC24A3, STON1-GTF2A1L, PABPC1P4, CIDEC, GLUD2, FMO2, RPL23AP2, AC010547.9, FAM25G, RP11-1223D19.1, ZFP90, EEF1DP2, AGAP13P, SCN3A, YTHDF3, ATE1OSP, RIMBP2, SCAMP1, CCPG1, SEPTIN7P6, LINC00674, CAVIN2, DPYS, KCNJ13,
SLC18A2, OR10AB1P, OR2C3, RP11-179A10.3, AC009120.3, OR10G2, FAM238B, XYLT1, RPL23AP49, LEF1, RPS21P4, SAA2, NDP, LINC02881, MBL1P, RP11-748H22.1, VN1R34P, BMS1P3, WEE2, RP11-143N13.4, PAIP2, RP11-266K4.1, RP11-301M17.1, FIGNL2, SLC30A5,
IQUB, DIRC3, AC007237.2, SUGT1P3, RP11-132M7.2, OR2A9P, ENPP7P5, TRBV11-3, EVX1, SEPTIN14P19, ADCY4, DES, RP6-24A23.6, RP11-368M16.7, TMEM229A, CTB-16J4.1, RP13-644M16.4, RP11-795F19.5, TPBGL, LRRC7, OR51C1, RP11-74M13.6, WFIKKN2, ADH1A, CILP,
RP11-467J12.4, CHMP4A, TNNI3K, KCNC2, OR5AH1P, BP-2189O9.2, TFF3, FAM25A, TRIM26BP, CHL1, ACSM5, REP15, SBSN, LGR5, GPAA1P1, NTF3, ABCB1, AC097374.2, FER1L6, TUNAR, DPT, FXYD2, CDC42EP3, CH17-212P11.5, DEFB109D,
VSTM4, GPAA1P2, H3-7, OR7E101P, AC055876.1, ENPP7P10, RP11-294C11.3, RP11-403I13.4, LILRP2, RP11-182J1.14, RP11-848P1.9, ACSM1, PLAC9, ERLEC1P1, RP11-848G14.2, CD27, KCNN3, GUCY2C, SMIM8, GNRHR, KIAA0040, SPINK7, OR2A1, RP11-522B15.6, SRD5A2,
RP11-294C11.11, CDX1, SLIT3, SNRPCP3, PEG3, PGBD4P3, ADAMTS19, NUDT7, LINC02572, NRXN1, SMIM10L2A, RP11-73B2.6, CA3, PPP2R2D, RP11-472I20.5, RAB6C-AS1, TPTE2, SEMA5A, RP11-369J21.13, GLYATL1P2, HMGN2P15, RP11-294C11.9, ARSLP1, TDH, OGFRL1,
MIPEPP3, TSPEAR, OR5BK1P, RP13-228J13.10, RP11-65B7.2, GLUD1P3, RP11-108M9.5, RP4-614O4.11, CH17-13I23.3, AC144568.4, AAMDC, RP11-119J18.1, ZNF705A, CHST4, CSPG4P5, ZNF512, GPR79P, MRGPRF, FGF14, RP11-211N8.3, OR52V1P, RP11-553K23.2, RP11-113C12.4, OR5BA1P, H3P4,
CCDC196, LCE3A, OR7E140P, KCNIP4, KLRA1P, RAB28P5, FAM166AP4, CTD-2313N18.7, VN1R40P, CFTR, FAM238A, TPRG1, RP11-1036E20.7, DEFB109A, NKX6-2, OR5BT1P, RP11-294C11.1, RP11-100G15.10, AC090958.5, GLUD1P2, CCM2L, RP11-885B4.2, CDR1, LAMP5, ANKRD20A17P
